D-aspartate transmembrane transport
Sus scrofa, Gene Ontology annotations

The process in which D-aspartate, the D-enantiomer of the anion of (2R)-2-aminobutanedioic acid  is transported across a lipid bilayer, from one side of a membrane to the other, by means of some agent such as a transporter or pore.

Identifier: GO:0070777
Parent terms: is a aspartate transmembrane transport; is a D-amino acid transport
Child terms with annotated genes: D-aspartate import across plasma membrane (2)
Aspect: biological process
Evidence codes: IEA electronic annotation

Genes annotated directly (1):
- SLC1A1 (solute carrier family 1 member 1): involved in, IEA

Further genes annotated to more specific terms (1):
- SLC1A3 (solute carrier family 1 member 3)
